Organism: Homo sapiens
Source: Rat Genome Database disease ontology annotations
Evidence codes: IAGP association of genotype and phenotype

Genes annotated directly (1):
- NOD2 (nucleotide binding oligomerization domain containing 2): IAGP from OMIM; IAGP from ClinVar PMID:11385576; IAGP from ClinVar PMID:11875755; 1 more

Disease: YAO SYNDROME
An autoinflammatory disease characterized by periodic fever, dermatitis, arthritis, and swelling of the distal extremities, as well as gastrointestinal and sicca-like symptoms.
Identifier: DOID:9004527
Synonyms: YAOS
Parent terms: is a syndrome; is a Hereditary Autoinflammatory Diseases
